Abnormality of limbs
Homo sapiens, Human Phenotype Ontology gene annotations

Identifier: HP:0040064
Synonyms: Abnormal limbs; Limb anomaly
Parent terms: is a Phenotypic abnormality
Child terms with annotated genes: Autoamputation (17); Hemihypertrophy (27); Abnormality of the lower limb (1968); Abnormality of the upper limb (1830); Limb fasciculations (8); Abnormal appendicular muscle morphology (682); Aplasia/hypoplasia of the extremities (761); Abnormality of limb bone (1865); Fractured lower limb segment (1); Transverse terminal limb defect (25)
Further genes annotated only to more specific terms: 2565

Genes with this phenotype in their diseases (32):
- ABCC8 (ATP binding cassette subfamily C member 8): Transient neonatal diabetes mellitus (ORPHA:99886, occasional)
- ALG3 (ALG3 alpha-1,3- mannosyltransferase): ALG3-CDG (ORPHA:79321, frequent)
- CDON (cell adhesion associated, oncogene regulated): Semilobar holoprosencephaly (ORPHA:220386, occasional); Midline interhemispheric variant of holoprosencephaly (ORPHA:93926, occasional); Lobar holoprosencephaly (ORPHA:93924, occasional); 1 more
- CRIPTO (cripto, EGF-CFC family member): Semilobar holoprosencephaly (ORPHA:220386, occasional); Midline interhemispheric variant of holoprosencephaly (ORPHA:93926, occasional); Lobar holoprosencephaly (ORPHA:93924, occasional); 1 more
- DISP1 (dispatched RND transporter family member 1): Semilobar holoprosencephaly (ORPHA:220386, occasional); Midline interhemispheric variant of holoprosencephaly (ORPHA:93926, occasional); Lobar holoprosencephaly (ORPHA:93924, occasional); 1 more
- DLL1 (delta like canonical Notch ligand 1): Semilobar holoprosencephaly (ORPHA:220386, occasional); Midline interhemispheric variant of holoprosencephaly (ORPHA:93926, occasional); Lobar holoprosencephaly (ORPHA:93924, occasional); 1 more
- DZIP1L (DAZ interacting zinc finger protein 1 like): Autosomal recessive polycystic kidney disease (ORPHA:731, very rare)
- FGF8 (fibroblast growth factor 8): Semilobar holoprosencephaly (ORPHA:220386, occasional); Midline interhemispheric variant of holoprosencephaly (ORPHA:93926, occasional); Lobar holoprosencephaly (ORPHA:93924, occasional); 1 more
- FGFR1 (fibroblast growth factor receptor 1): Semilobar holoprosencephaly (ORPHA:220386, occasional); Lobar holoprosencephaly (ORPHA:93924, occasional)
- FOXH1 (forkhead box H1): Semilobar holoprosencephaly (ORPHA:220386, occasional); Midline interhemispheric variant of holoprosencephaly (ORPHA:93926, occasional); Lobar holoprosencephaly (ORPHA:93924, occasional); 1 more
- GAS1 (growth arrest specific 1): Semilobar holoprosencephaly (ORPHA:220386, occasional); Midline interhemispheric variant of holoprosencephaly (ORPHA:93926, occasional); Lobar holoprosencephaly (ORPHA:93924, occasional); 1 more
- GLI2 (GLI family zinc finger 2): Semilobar holoprosencephaly (ORPHA:220386, occasional); Midline interhemispheric variant of holoprosencephaly (ORPHA:93926, occasional); Lobar holoprosencephaly (ORPHA:93924, occasional); 1 more
- HSPG2 (heparan sulfate proteoglycan 2): Dyssegmental dysplasia, Silverman-Handmaker type (ORPHA:1865, frequent)
- HYMAI (hydatidiform mole associated and imprinted): Transient neonatal diabetes mellitus (ORPHA:99886, occasional)
- KCNJ11 (potassium inwardly rectifying channel subfamily J member 11): Transient neonatal diabetes mellitus (ORPHA:99886, occasional)
- KIF22 (kinesin family member 22): Spondyloepimetaphyseal dysplasia with joint laxity, leptodactylic type (ORPHA:93360, frequent)
- NODAL (nodal growth differentiation factor): Semilobar holoprosencephaly (ORPHA:220386, occasional); Midline interhemispheric variant of holoprosencephaly (ORPHA:93926, occasional); Lobar holoprosencephaly (ORPHA:93924, occasional); 1 more
- PKHD1 (PKHD1 ciliary IPT domain containing fibrocystin/polyductin): Autosomal recessive polycystic kidney disease (ORPHA:731, very rare)
- PLAGL1 (PLAG1 like zinc finger 1): Transient neonatal diabetes mellitus (ORPHA:99886, occasional)
- PLCH1 (phospholipase C eta 1): Alobar holoprosencephaly (ORPHA:93925, occasional)
- POLR1A (RNA polymerase I subunit A): acrofacial dysostosis Cincinnati type (OMIM:616462, 6/17)
- PTCH1 (patched 1): Semilobar holoprosencephaly (ORPHA:220386, occasional); Midline interhemispheric variant of holoprosencephaly (ORPHA:93926, occasional); Lobar holoprosencephaly (ORPHA:93924, occasional); 1 more
- RECQL4 (RecQ like helicase 4): RAPADILINO syndrome (ORPHA:3021, frequent)
- SHH (sonic hedgehog signaling molecule): Semilobar holoprosencephaly (ORPHA:220386, occasional); Midline interhemispheric variant of holoprosencephaly (ORPHA:93926, occasional); Lobar holoprosencephaly (ORPHA:93924, occasional); 1 more
- SIX3 (SIX homeobox 3): Semilobar holoprosencephaly (ORPHA:220386, occasional); Midline interhemispheric variant of holoprosencephaly (ORPHA:93926, occasional); Lobar holoprosencephaly (ORPHA:93924, occasional); 1 more
- SMC1A (structural maintenance of chromosomes 1A): Semilobar holoprosencephaly (ORPHA:220386, occasional)
- STAG2 (STAG2 cohesin complex component): Semilobar holoprosencephaly (ORPHA:220386, occasional); Alobar holoprosencephaly (ORPHA:93925, occasional)
- STIL (STIL centriolar assembly protein): Semilobar holoprosencephaly (ORPHA:220386, occasional); Midline interhemispheric variant of holoprosencephaly (ORPHA:93926, occasional); Lobar holoprosencephaly (ORPHA:93924, occasional); 1 more
- TGIF1 (TGFB induced factor homeobox 1): Semilobar holoprosencephaly (ORPHA:220386, occasional); Midline interhemispheric variant of holoprosencephaly (ORPHA:93926, occasional); Lobar holoprosencephaly (ORPHA:93924, occasional); 1 more
- ZFP57 (ZFP57 zinc finger protein): Transient neonatal diabetes mellitus (ORPHA:99886, occasional)
- ZIC2 (Zic family zinc finger 2): Semilobar holoprosencephaly (ORPHA:220386, occasional); Midline interhemispheric variant of holoprosencephaly (ORPHA:93926, occasional); Lobar holoprosencephaly (ORPHA:93924, occasional); 1 more
- ZNF462 (zinc finger protein 462): Weiss-Kruszka Syndrome (ORPHA:502430, occasional)
